microRNA set: acetylesterase activity (GO:0008126)
Species: Homo sapiens
Database: miEAA, GO Annotations indirect mature

microRNAs (116):
hsa-miR-26b-5p hsa-miR-4638-5p hsa-miR-1307-3p hsa-miR-24-3p hsa-miR-519d-3p hsa-miR-1252-5p hsa-miR-497-5p hsa-miR-3155a hsa-miR-6838-5p hsa-miR-4756-3p hsa-miR-4684-3p hsa-miR-548x-3p hsa-miR-186-5p hsa-miR-335-5p hsa-miR-6741-3p hsa-miR-4713-5p hsa-miR-195-5p hsa-miR-6134 hsa-miR-6783-5p hsa-miR-1343-3p hsa-miR-221-3p hsa-miR-484 hsa-miR-548j-3p hsa-miR-4725-3p hsa-miR-26a-5p
hsa-miR-23a-5p hsa-miR-4710 hsa-miR-20a-5p hsa-miR-1827 hsa-miR-561-5p hsa-miR-4772-3p hsa-miR-6852-5p hsa-miR-7854-3p hsa-miR-127-5p hsa-miR-518a-5p hsa-miR-514b-3p hsa-miR-17-5p hsa-miR-33a-5p hsa-miR-92a-3p hsa-miR-548ag hsa-miR-1264 hsa-miR-33b-5p hsa-miR-6827-3p hsa-miR-6758-5p hsa-miR-548aj-3p hsa-miR-4271 hsa-miR-548d-3p hsa-miR-527 hsa-miR-629-3p hsa-miR-20b-5p
hsa-miR-548ai hsa-miR-6828-5p hsa-miR-532-3p hsa-miR-548h-3p hsa-miR-4747-5p hsa-miR-449c-3p hsa-miR-493-3p hsa-miR-4284 hsa-miR-548bb-3p hsa-miR-922 hsa-miR-2467-3p hsa-miR-6830-5p hsa-miR-548aw hsa-miR-33a-3p hsa-miR-340-3p hsa-miR-15b-5p hsa-miR-26a-1-3p hsa-miR-8086 hsa-miR-1976 hsa-miR-4476 hsa-miR-15a-5p hsa-miR-6780b-5p hsa-miR-218-5p hsa-miR-1252-3p hsa-miR-6890-3p
hsa-miR-5571-5p hsa-miR-93-5p hsa-miR-548aq-3p hsa-miR-26a-2-3p hsa-miR-3155b hsa-miR-548ae-3p hsa-miR-3161 hsa-miR-548ah-3p hsa-miR-1260b hsa-miR-3133 hsa-miR-196b-5p hsa-miR-23b-5p hsa-miR-939-3p hsa-miR-4533 hsa-miR-548am-3p hsa-miR-3919 hsa-miR-6867-3p hsa-miR-16-5p hsa-miR-8080 hsa-miR-1294 hsa-miR-6876-5p hsa-miR-498-5p hsa-miR-548z hsa-miR-150-5p hsa-miR-548ac
hsa-miR-1260a hsa-miR-196a-5p hsa-miR-6856-5p hsa-miR-5196-5p hsa-miR-1244 hsa-miR-6783-3p hsa-miR-1224-3p hsa-miR-106b-5p hsa-miR-424-5p hsa-miR-599 hsa-miR-514a-3p hsa-miR-2116-3p hsa-miR-548ba hsa-miR-570-5p hsa-miR-3646 hsa-miR-6742-3p
